Set: beta-1,3-galactosyltransferase activity (GO:0048531)
Species: Caenorhabditis elegans
Database: WormEnrichr library Coexpression Predicted GO Molecular Function 2018
Set type: genes predicted for the term from their co-expression with genes already linked to it

Genes (112):
acr-11, ceh-34, his-41, C09F5.3, hlh-6, str-102, str-94, ugt-59, lin-44, vps-25, pfut-1, unc-115, atf-4, nhr-258, bbs-4, inx-12, osm-5, dma-1, lgc-34, nhx-5, B0310.1, unc-3, unc-86, lgc-27, lagr-1,
glr-8, T10B5.4, rrc-1, T09F5.1, tba-6, lev-1, clhm-1, bre-1, cka-2, twk-35, wdr-60, ceh-31, inx-19, ocr-4, T06A4.1, jkk-1, tap-1, bed-3, nstp-8, dsc-1, dhhc-11, soc-2, sup-9, C30A5.10, eat-5,
C47F8.5, bbs-1, T09E11.10, W08G11.5, bus-22, acr-7, asd-2, ptb-1, T04G9.4, mps-2, str-135, unc-98, mig-17, acr-10, scpl-3, ces-1, ugt-50, ric-19, galt-1, aptf-1, dyf-18, lgc-20, plpp-1.2, sfrp-1, T15D6.5,
nhx-9, lgc-44, C09D4.1, ugt-56, Y38C1AB.1, fax-1, F11E6.8, hlh-15, bus-8, F26E4.3, dtmk-1, R12A1.3, twf-2, nstp-3, bus-17, C26D10.4, xbx-1, abch-1, phy-4, eat-2, ceh-22, glct-3, aqp-4, agxt-1, cdf-2,
exc-7, ift-74, C47F8.3, hda-11, bus-2, F14B6.4, erd-2.1, T06C12.12, gpa-17, aqp-12, str-173, cest-16
